# cellular extravasation

Organism: Mus musculus
Source: Gene Ontology annotations
Aspect: biological process
Evidence codes: IDA direct assay; IMP mutant phenotype; ISO sequence orthology

The migration of a leukocyte from the blood vessels into the surrounding tissue.

Genes annotated directly (5):
- Itga1 (integrin alpha 1): acts upstream of or within, IMP PMID:10528208
- Itgam (integrin alpha M): acts upstream of or within, IMP PMID:10528208
- Itgb2 (integrin beta 2): acts upstream of or within, IMP PMID:10528208 | involved in, ISO
- Jam2 (junction adhesion molecule 2): involved in, IDA PMID:12239159; ISO
- Tnf (tumor necrosis factor): acts upstream of or within, IDA PMID:10528208

Further genes annotated to more specific terms (40):
Add2, Ccl2, Ccl5, Ccr2, Cd177, Cd99, Cd99l2, Chst4, Crk, Crkl, Cx3cr1, Ext1, F11r, Fer, Gcnt1, Golph3, Icam1, Itga4, Itgal, Itgb1, Itgb7, Jaml, Lep, Lypd10, Lypd11,
Madcam1, Pecam1, Podxl2, Prtn3, Rock1, Sele, Sell, Selp, Selplg, Sirpa, Spn, Trem1, Trem3, Trim55, Vcam1

Identifier: GO:0045123
Synonyms: immune cell cellular extravasation; leucocyte cellular extravasation; leukocyte cellular extravasation; transendothelial leukocyte migration
Parent terms: is a leukocyte migration
Child terms with annotated genes: monocyte extravasation (4); leukocyte tethering or rolling (21); leukocyte adhesive activation (1); diapedesis (8); neutrophil extravasation (8); T cell extravasation (8)
